# adam28

Organism: Homo sapiens
Source: Harmonizome dataset GeneRIF Biological Term Annotations
Set type: biological term
Association: gene-biological term associations from literature-supported statements describing functions of genes
Measurement: association by literature curation

ADAM metallopeptidase domain 28. This gene encodes a member of the ADAM (a disintegrin and metalloprotease domain) family. Members of this family are membrane-anchored proteins structurally related to snake venom disintegrins, and have been implicated in a variety of biological processes involving cell-cell and cell-matrix interactions, including fertilization, muscle development, and neurogenesis. The protein encoded by this gene is a lymphocyte-expressed ADAM protein. This gene is present in a gene cluster with other members of the ADAM family on chromosome 8. Alternative splicing results in multiple transcript variants. [provided by RefSeq, Jan 2015] (NCBI Entrez Gene Database, 10863)

Genes (6):
ADAM28, CCN2, IGFBP3, IL1B, MMP13, SRC
